Regulation of Fibroblast Apoptotic Process (GO:2000269)
Homo sapiens, Enrichr library GO Biological Process 2026

Set type: genes annotated to a Gene Ontology biological process
Resource: http://www.geneontology.org/

Genes (9):
BCL2L11, BTG1, GAS6, IER3IP1, PRDM11, SFRP1, STK17A, STK17B, TP63
